Organism: Canis lupus familiaris
Source: Gene Ontology annotations
Aspect: biological process
Evidence codes: IEA electronic annotation

Genes annotated directly: involved in, IEA (4):
ERCC4 TNKS2 SLX4 TERF2

Further genes annotated to more specific terms (9):
- ACD (ACD shelterin complex subunit and telomerase recruitment factor)
- EXOSC10 (exosome component 10)
- GNL3L (G protein nucleolar 3 like)
- NAT10 (N-acetyltransferase 10)
- PIF1 (PIF1 5'-to-3' DNA helicase)
- STN1 (STN1 subunit of CST complex)
- TEN1 (TEN1 subunit of CST complex)
- TERF1 (telomeric repeat binding factor 1)
- TINF2 (TERF1 interacting nuclear factor 2)

GO term: negative regulation of telomere maintenance via telomere lengthening
Any process that stops, prevents or reduces the frequency, rate or extent of telomere maintenance via telomere lengthening.
Identifier: GO:1904357
Synonyms: down regulation of telomere maintenance via telomere lengthening; down-regulation of telomere maintenance via telomere lengthening; downregulation of telomere maintenance via telomere lengthening
Parent terms: is a negative regulation of telomere maintenance; is a regulation of telomere maintenance via telomere lengthening
Regulates: negatively regulates telomere maintenance via telomere lengthening
Child terms with annotated genes: negative regulation of telomere maintenance via telomerase (10)
